Schwannoma
Homo sapiens, Enrichr library Rare Diseases GeneRIF ARCHS4 Predictions

Set type: genes associated with a disease
Resource: https://www.ncbi.nlm.nih.gov/gene/about-generif

Genes (200):
ADAM9, IRAK1, UBE3C, RANGAP1, GPC1, VARS1, EIF3B, SERPINH1, TMEM63B, SUPT6H, SEPTIN9, FAM120A, CENPB, LONP1, RAD23B, MMP14, SURF4, HNRNPUL1, GATAD2A, CTNNA1, EPHB4, LMNB2, SLC7A1, NDST1, MOGS,
ABL1, NOP9, FLNA, ANLN, ACIN1, NFE2L1, GANAB, LRRC59, UBA1, INCENP, WDR1, U2AF2, LAMB2, CKAP5, ETF1, HDLBP, MYOF, CDC42EP1, RRBP1, PRPF19, INTS1, SYDE1, ARHGAP35, LZTS2, ARHGEF17,
EPB41L2, SKI, CLPTM1, KIFC1, SBF1, P4HB, TRRAP, LMNB1, BCAR1, MYH9, PIP5K1A, PLXNB2, PKM, KIF1C, ABCC1, AP3D1, GCN1, BAG6, ITGB5, CTNND1, AKT1S1, KIRREL1, DYNC1H1, SSRP1, TPX2,
GNA12, LAMC1, CARM1, PCNX3, PTPN11, KHSRP, RAB11FIP5, GALNT2, VCP, SNRNP200, ZC3H7B, MYBBP1A, USP5, CLTC, LMNA, TAOK2, CCAR2, TBC1D9B, SH3PXD2B, PTK7, NOMO1, SZRD1, HCFC1, CNOT12, SLC39A7,
NPLOC4, DVL3, TRIO, STIP1, SLC4A2, SMG5, ATXN2L, HUWE1, AKT1, ADIPOR2, CLIC4, SEC16A, APH1A, ATN1, GPR107, TRAF7, HNRNPL, HDGF, MYO1C, ACTN1, KDM5C, SLC12A4, SH3BP4, NACC1, CHPF2,
CRTAP, CDC42BPB, FAM168B, ICMT, RAI1, INF2, SEC61A1, CLUH, STRN4, MAP4, SDF4, GIPC1, ARHGEF11, SCAF1, ILF3, LARP1, CYFIP1, PTBP1, LASP1, ANAPC2, TRIP12, TPM4, CALR, SELENON, RAB35,
YKT6, EIF4G1, DLST, HMGXB3, PRPF8, LAMP1, MAPKAP1, UBE2Z, ADAM15, EEF2, IPO7, SENP3, FUBP3, FKBP10, SHC1, EIF4H, PHRF1, FLII, MLEC, BCL9L, GTF3C1, FOXM1, MPRIP, NUP205, FBXL19,
HYOU1, BLTP2, PRKCSH, DDB1, SNX33, NCOR2, PSMD3, CANX, PVR, SCRIB, ACTN4, PRRC2A, PIEZO1, NCAPD2, ZDHHC5, NIBAN2, INPPL1, DAG1, ERF, UPF1, PES1, ANKRD52, TRIM28, PTPA, ITGB1
